Organism: Mus musculus
Source: Alliance of Genome Resources curated wild-type expression
Aspect: anatomical structure

Genes expressed here (96):
- 9230110F11Rik (RIKEN cDNA 9230110F11 gene): (TS23, RNA in situ)
- Adamts16 (ADAM metallopeptidase with thrombospondin type 1 motif 16): (TS26, RNA in situ)
- Adgrg1 (adhesion G protein-coupled receptor G1): (TS26, RNA in situ)
- Aktip (AKT interacting protein): (TS26, RNA in situ)
- Aldh7a1 (aldehyde dehydrogenase family 7, member A1): (TS26, RNA in situ)
- Ano1 (anoctamin 1, calcium activated chloride channel): (TS23, RNA in situ)
- Ap1m2 (adaptor protein complex AP-1, mu 2 subunit): (TS26, RNA in situ)
- App (amyloid beta precursor protein): (TS26, RNA in situ)
- Aqp3 (aquaporin 3): (TS28, RNA in situ)
- Atp1b1 (ATPase, Na+/K+ transporting, beta 1 polypeptide): (TS26, RNA in situ)
- B4galt6 (UDP-Gal:betaGlcNAc beta 1,4-galactosyltransferase, polypeptide 6): (TS26, RNA in situ)
- Baz2a (bromodomain adjacent to zinc finger domain, 2A): (TS23, RNA in situ)
- C1qbp (complement component 1, q subcomponent binding protein): (TS23, RNA in situ)
- Ca2 (carbonic anhydrase 2): (TS26, RNA in situ)
- Calb1 (calbindin 1): (TS23, immunohistochemistry); (TS23, immunohistochemistry) PMID:18618131; 3 more
- Capg (capping actin protein, gelsolin like): (TS23, RNA in situ)
- Casp4 (caspase 4, apoptosis-related cysteine peptidase): (TS23, RNA in situ)
- Cd2ap (CD2-associated protein): (TS25, RNA in situ) PMID:10913159; (TS25, immunohistochemistry) PMID:10913159; 1 more
- Cdh1 (cadherin 1): (TS26, RNA in situ)
- Cdkn1a (cyclin dependent kinase inhibitor 1A): (TS21, RNA in situ)
- Cldn8 (claudin 8): (TS23, RNA in situ); (TS26, RNA in situ)
- Ctnnb1 (catenin beta 1): (TS23, immunohistochemistry) PMID:18358465; (TS21, immunohistochemistry) PMID:18358465
- Dusp6 (dual specificity phosphatase 6): (TS23, RNA in situ)
- Dzip1 (DAZ interacting protein 1): (TS23, RNA in situ)
- Edaradd (EDAR associated via death domain): (TS23, RNA in situ)
- Ehf (ets homologous factor): (TS23, RNA in situ)
- Emx2 (empty spiracles homeobox 2): (TS23, RNA in situ)
- Eps8l2 (EPS8-like 2): (TS26, RNA in situ)
- Eral1 (Era like 12S mitochondrial rRNA chaperone 1): (TS23, RNA in situ)
- Ezr (ezrin): (TS26, RNA in situ)
- Frk (fyn-related kinase): (TS26, RNA in situ)
- Frmd5 (FERM domain containing 5): (TS26, RNA in situ)
- Gas5 (growth arrest specific 5): (TS26, RNA in situ)
- Gclc (glutamate-cysteine ligase, catalytic subunit): (TS26, RNA in situ)
- Gfra1 (glial cell line derived neurotrophic factor family receptor alpha 1): (TS21, RNA in situ)
- Grik2 (glutamate receptor, ionotropic, kainate 2 (beta 2)): (TS26, RNA in situ)
- Hmgn2 (high mobility group nucleosomal binding domain 2): (TS25, RNA in situ) PMID:11683498
- Hnf1b (HNF1 homeobox B): (TS23, RNA in situ)
- Id1 (inhibitor of DNA binding 1, HLH protein): (TS23, RNA in situ)
- Id2 (inhibitor of DNA binding 2): (TS23, RNA in situ)
- Id3 (inhibitor of DNA binding 3): (TS23, RNA in situ)
- Igfbp2 (insulin-like growth factor binding protein 2): (TS21, RNA in situ)
- Igsf5 (immunoglobulin superfamily, member 5): (TS26, RNA in situ)
- Itga3 (integrin alpha 3): (TS27, immunohistochemistry) PMID:8951069
- Jag1 (jagged 1): (TS23, RNA in situ)
- Kank1 (KN motif and ankyrin repeat domains 1): (TS26, RNA in situ)
- Khsrp (KH-type splicing regulatory protein): (TS23, RNA in situ)
- Kitl (kit ligand): (TS23, RNA in situ)
- Krt18 (keratin 18): (TS26, RNA in situ)
- Krt7 (keratin 7): (TS26, RNA in situ)
- Krt8 (keratin 8): (TS24, immunohistochemistry); (TS26, RNA in situ); 2 more
- Lama1 (laminin, alpha 1): (TS26, RNA in situ)
- Lama5 (laminin, alpha 5): (TS26, RNA in situ)
- Lamb1 (laminin B1): (TS26, RNA in situ)
- Lrp2 (low density lipoprotein receptor-related protein 2): (TS22, immunohistochemistry)
- Mboat1 (membrane bound O-acyltransferase domain containing 1): (TS26, RNA in situ)
- Mgst1 (microsomal glutathione S-transferase 1): (TS26, RNA in situ)
- Mmp14 (matrix metallopeptidase 14 (membrane-inserted)): (TS21, RNA in situ) PMID:9648071; (TS21, immunohistochemistry) PMID:9648071
- Mmp2 (matrix metallopeptidase 2): (TS21, immunohistochemistry) PMID:9648071
- Muc20 (mucin 20): (TS26, RNA in situ)
- Nampt (nicotinamide phosphoribosyltransferase): (TS23, RNA in situ)
- Npnt (nephronectin): (TS23, RNA in situ)
- Pax8 (paired box 8): (TS23, RNA in situ)
- Pde8b (phosphodiesterase 8B): (TS26, RNA in situ)
- Pid1 (phosphotyrosine interaction domain containing 1): (TS21, RNA in situ)
- Plekha1 (pleckstrin homology domain containing A1): (TS26, RNA in situ)
- Pou3f3 (POU domain, class 3, transcription factor 3): (TS23, RNA in situ)
- Ppm1l (protein phosphatase 1 (formerly 2C)-like): (TS26, RNA in situ)
- Prr5l (proline rich 5 like): (TS26, RNA in situ)
- Prss8 (serine protease 8 (prostasin)): (TS26, RNA in situ)
- Ptch1 (patched 1): (TS28, RNA in situ); (TS27, RNA in situ)
- Rnf186 (ring finger protein 186): (TS23, RNA in situ)
- Scnn1g (sodium channel, nonvoltage-gated 1 gamma): (TS26, RNA in situ)
- Sdhd (succinate dehydrogenase complex, subunit D, integral membrane protein): (TS26, RNA in situ)
- Sema3c (sema domain, immunoglobulin domain (Ig), short basic domain, secreted, (semaphorin) 3C): (TS26, RNA in situ)
- Sema5a (sema domain, seven thrombospondin repeats (type 1 and type 1-like), transmembrane domain (TM) and short cytoplasmic domain, (semaphorin) 5A): (TS23, RNA in situ)
- Slc16a7 (solute carrier family 16 (monocarboxylic acid transporters), member 7): (TS26, RNA in situ)
- Slc43a2 (solute carrier family 43, member 2): (TS26, RNA in situ)
- Slc8a1 (solute carrier family 8 (sodium/calcium exchanger), member 1): (TS26, RNA in situ)
- Slco4c1 (solute carrier organic anion transporter family, member 4C1): (TS26, RNA in situ); (TS23, RNA in situ)
- Sorl1 (sortilin-related receptor, LDLR class A repeats-containing): (TS26, RNA in situ)
- Sort1 (sortilin 1): (TS26, RNA in situ)
- Stard4 (StAR related lipid transfer domain containing 4): (TS23, RNA in situ)
- Svopl (SV2 related protein homolog (rat)-like): (TS23, RNA in situ)
- Tbc1d14 (TBC1 domain family, member 14): (TS26, RNA in situ)
- Tbx2 (T-box 2): (TS21, RNA in situ)
- Tes (testin LIM domain protein): (TS23, RNA in situ)
- Tfap2b (transcription factor AP-2 beta): (TS23, RNA in situ)
- Timp2 (tissue inhibitor of metalloproteinase 2): (TS21, immunohistochemistry) PMID:9648071
- Vav3 (vav guanine nucleotide exchange factor 3): (TS26, RNA in situ)
- Vldlr (very low density lipoprotein receptor): (TS23, RNA in situ)
- Wfdc2 (WAP four-disulfide core domain 2): (TS23, RNA in situ)
- Wnk4 (WNK lysine deficient protein kinase 4): (TS26, RNA in situ)
- Wnt7b (WNT family member 7B): (TS23, RNA in situ)
- Wnt9b (WNT family member 9B): (TS27, RNA in situ); (TS25, RNA in situ); 1 more
- Wscd1 (WSC domain containing 1): (TS26, RNA in situ)

Structure: ureteric tree terminal branch excluding tip itself
Identifier: EMAPA:31045
Parent terms: part of nephrogenic zone; part of collecting duct
